GO term: CD8-positive, alpha-beta T cell differentiation
Species: Canis lupus familiaris
Database: Gene Ontology annotations
Description: The process in which a relatively unspecialized T cell acquires specialized features of a mature CD8-positive, alpha-beta T cell.
Identifier: GO:0043374
Synonyms: CD8-positive, alpha-beta T lymphocyte differentiation; CD8-positive, alpha-beta T-cell differentiation; CD8-positive, alpha-beta T-lymphocyte differentiation
Parent terms: is a CD8-positive, alpha-beta T cell activation; is a alpha-beta T cell differentiation
Child terms with annotated genes: CD8-positive, alpha-beta T cell differentiation involved in immune response (1); CD8-positive, alpha-beta T cell lineage commitment (1)
Aspect: biological process
Evidence codes: IBA biological aspect of ancestor; IEA electronic annotation

Genes annotated directly (1):
- TNFSF8 (TNF superfamily member 8): involved in, IBA; IEA

Further genes annotated to more specific terms (2):
EOMES, TOX
